Angle Closure Glaucoma
Homo sapiens, DisGeNET, all sources

UMLS: C0017605
Class: Disease or Syndrome

Score 0.3 or more (7):
- COL11A1 (collagen type XI alpha 1 chain)
- PLEKHA7 (pleckstrin homology domain containing A7)
- CHAT (choline O-acetyltransferase)
- GLIS3 (GLIS family zinc finger 3)
- PRSS56 (serine protease 56)
- FERMT2 (FERM domain containing kindlin 2)
- EPDR1 (ependymin related 1)

Score 0.1 to 0.3 (2):
- TFAP2B (transcription factor AP-2 beta)
- LRP5 (LDL receptor related protein 5)

Score below 0.1, mostly text-mined (85):
- MMP9 (matrix metallopeptidase 9)
- ST18 (ST18 C2H2C-type zinc finger transcription factor)
- PCMTD1 (protein-L-isoaspartate (D-aspartate) O-methyltransferase domain containing 1)
- MFRP (membrane frizzled-related protein)
- HGF (hepatocyte growth factor)
- MTHFR (methylenetetrahydrofolate reductase)
- BEST1 (bestrophin 1)
- PACC1 (proton activated chloride channel 1)
- NOS3 (nitric oxide synthase 3)
- ACD (ACD shelterin complex subunit and telomerase recruitment factor)
- HSPA4 (heat shock protein family A (Hsp70) member 4)
- NTF4 (neurotrophin 4)
- PLXNA2 (plexin A2)
- SPARC (secreted protein acidic and cysteine rich)
- TGFB2 (transforming growth factor beta 2)
- ABCC5 (ATP binding cassette subfamily C member 5)
- CALCRL (calcitonin receptor like receptor)
- ATOH7 (atonal bHLH transcription factor 7)
- ABCA1 (ATP binding cassette subfamily A member 1)
- ADM (adrenomedullin)
- APOE (apolipoprotein E)
- AQP1 (aquaporin 1 (Colton blood group))
- BRCA1 (BRCA1 DNA repair associated)
- C3 (complement C3)
- MYRF (myelin regulatory factor)
- CAT (catalase)
- RUNX1T1 (RUNX1 partner transcriptional co-repressor 1)
- CDC42 (cell division cycle 42)
- CDR1 (cerebellar degeneration related 1)
- AKR1C4 (aldo-keto reductase family 1 member C4)
- CLU (clusterin)
- COL1A1 (collagen type I alpha 1 chain)
- CST3 (cystatin C)
- CCN2 (cellular communication network factor 2)
- CTSD (cathepsin D)
- CYP1B1 (cytochrome P450 family 1 subfamily B member 1)
- CYP2B6 (cytochrome P450 family 2 subfamily B member 6)
- DBN1 (drebrin 1)
- DCN (decorin)
- EIF2D (eukaryotic translation initiation factor 2D)
- ELN (elastin)
- F2 (coagulation factor II, thrombin)
- GSTM1 (glutathione S-transferase mu 1)
- HLA-DPA1 (major histocompatibility complex, class II, DP alpha 1)
- IL1A (interleukin 1 alpha)
- IL1B (interleukin 1 beta)
- KDR (kinase insert domain receptor)
- LOX (lysyl oxidase)
- LOXL1 (lysyl oxidase like 1)
- LOXL2 (lysyl oxidase like 2)
- MMP1 (matrix metallopeptidase 1)
- MYOC (myocilin)
- NEB (nebulin)
- NT5E (5'-nucleotidase ecto)
- OGG1 (8-oxoguanine DNA glycosylase)
- PEX19 (peroxisomal biogenesis factor 19)
- RAC1 (Rac family small GTPase 1)
- CCL2 (C-C motif chemokine ligand 2)
- SOD2 (superoxide dismutase 2)
- SPP1 (secreted phosphoprotein 1)
- TGFB1 (transforming growth factor beta 1)
- THBS1 (thrombospondin 1)
- TP53 (tumor protein p53)
- PDE5A (phosphodiesterase 5A)
- DPM2 (dolichyl-phosphate mannosyltransferase subunit 2, regulatory)
- SLC7A7 (solute carrier family 7 member 7)
- OPTN (optineurin)
- TXNRD2 (thioredoxin reductase 2)
- PDIA5 (protein disulfide isomerase family A member 5)
- KERA (keratocan)
- TMCO1 (transmembrane and coiled-coil domains 1)
- PARL (presenilin associated rhomboid like)
- BIRC6 (baculoviral IAP repeat containing 6)
- CIAO3 (cytosolic iron-sulfur assembly component 3)
- OPA3 (outer mitochondrial membrane lipid metabolism regulator OPA3)
- ZNRF3 (zinc and ring finger 3)
- MINDY4 (MINDY lysine 48 deubiquitinase 4)
- DCLK3 (doublecortin like kinase 3)
- FBLN7 (fibulin 7)
- HTR3C (5-hydroxytryptamine receptor 3C)
- HTR3D (5-hydroxytryptamine receptor 3D)
- VSX2 (visual system homeobox 2)
- EEIG1 (estrogen-induced osteoclastogenesis regulator 1)
- LGTN (ligatin)
- LOC110599580
